modification of synaptic structure (GO:0099563)
Homo sapiens, miEAA, GO Annotations indirect mature

microRNAs (122):
hsa-miR-1-3p, hsa-miR-105-5p, hsa-miR-106a-5p, hsa-miR-106b-5p, hsa-miR-107, hsa-miR-1207-3p, hsa-miR-122b-3p, hsa-miR-124-3p, hsa-miR-125a-5p, hsa-miR-125b-5p, hsa-miR-1270, hsa-miR-133a-3p, hsa-miR-133b, hsa-miR-137-3p, hsa-miR-138-2-3p, hsa-miR-142-5p, hsa-miR-155-5p, hsa-miR-17-5p, hsa-miR-185-5p, hsa-miR-190a-3p, hsa-miR-193b-3p, hsa-miR-195-5p, hsa-miR-204-5p, hsa-miR-20a-3p, hsa-miR-20a-5p,
hsa-miR-20b-5p, hsa-miR-21-3p, hsa-miR-21-5p, hsa-miR-216a-5p, hsa-miR-224-5p, hsa-miR-29a-3p, hsa-miR-29b-3p, hsa-miR-29c-3p, hsa-miR-302a-3p, hsa-miR-302a-5p, hsa-miR-302b-3p, hsa-miR-302c-3p, hsa-miR-302d-3p, hsa-miR-302e, hsa-miR-30c-5p, hsa-miR-329-3p, hsa-miR-330-3p, hsa-miR-335-5p, hsa-miR-345-3p, hsa-miR-3609, hsa-miR-3617-5p, hsa-miR-362-3p, hsa-miR-372-3p, hsa-miR-373-3p, hsa-miR-375-3p,
hsa-miR-378a-3p, hsa-miR-378b, hsa-miR-378c, hsa-miR-378d, hsa-miR-378e, hsa-miR-378f, hsa-miR-378h, hsa-miR-378i, hsa-miR-3914, hsa-miR-3943, hsa-miR-410-3p, hsa-miR-421, hsa-miR-422a, hsa-miR-4251, hsa-miR-4319, hsa-miR-4323, hsa-miR-4324, hsa-miR-4422, hsa-miR-4434, hsa-miR-4516, hsa-miR-452-5p, hsa-miR-4531, hsa-miR-4638-3p, hsa-miR-4660, hsa-miR-4668-5p,
hsa-miR-4676-3p, hsa-miR-4683, hsa-miR-4690-5p, hsa-miR-4693-5p, hsa-miR-4719, hsa-miR-4732-3p, hsa-miR-4742-5p, hsa-miR-4752, hsa-miR-4796-3p, hsa-miR-4802-3p, hsa-miR-484, hsa-miR-494-3p, hsa-miR-505-3p, hsa-miR-519d-3p, hsa-miR-520a-3p, hsa-miR-520b-3p, hsa-miR-520c-3p, hsa-miR-520d-3p, hsa-miR-520e-3p, hsa-miR-526b-3p, hsa-miR-539-5p, hsa-miR-548ah-5p, hsa-miR-548c-3p, hsa-miR-548l, hsa-miR-548n,
hsa-miR-5590-3p, hsa-miR-562, hsa-miR-5703, hsa-miR-608, hsa-miR-6083, hsa-miR-620, hsa-miR-641, hsa-miR-646, hsa-miR-670-5p, hsa-miR-676-5p, hsa-miR-6769a-3p, hsa-miR-6833-5p, hsa-miR-6835-3p, hsa-miR-7159-5p, hsa-miR-7844-5p, hsa-miR-7847-3p, hsa-miR-7853-5p, hsa-miR-892c-3p, hsa-miR-9-3p, hsa-miR-9-5p, hsa-miR-93-3p, hsa-miR-93-5p
